WP1284 EPO Receptor Signaling
Rattus norvegicus, miEAA, miRWalk Pathways mature

microRNAs (6):
rno-miR-375-3p rno-miR-144-3p rno-miR-335 rno-miR-132-3p rno-miR-212-3p rno-miR-290
